albendazole
Homo sapiens, DSigDB

Evidence: approved drug, ChEMBL activity

Targets (2):
- CYP1A2 (cytochrome P450 family 1 subfamily A member 2): AC50 398.11 nM
- GMNN (geminin DNA replication inhibitor): Potency 452.8 nM; Potency 508.1 nM; Potency 730.8 nM; Potency 819.9 nM
